PTPN4 (Homo sapiens): relations recorded in MSigDB transcription factor motif sets

PTPN4 has its expression controlled by LEF1; PAX6; PITX2; SOX9; TCF3; TLX2.